regulation of toll-like receptor 6 signaling pathway (GO:0034151)
Mus musculus, miEAA, GO Annotations indirect mature

microRNAs (1):
mmu-miR-34a-5p
